# endoplasmic reticulum localization

Organism: Rattus norvegicus
Source: Gene Ontology annotations
Aspect: biological process
Evidence codes: ISO sequence orthology

Any process in which endoplasmic reticulum is transported to, and/or maintained in, a specific location within the cell.

Genes annotated directly (3):
- Myo5a (myosin VA): acts upstream of or within, ISO
- Tle6 (TLE family member 6, subcortical maternal complex member): involved in, ISO
- Zbed3 (zinc finger, BED-type containing 3): involved in, ISO

Further genes annotated to more specific terms (24):
LOC134483117, LOC134483124, LOC134483125, LOC134483147, LOC134483148, LOC134483149, LOC134483161, LOC134483171, LOC134483182, LOC134483184, LOC134483213, LOC134483217, LOC134483230, LOC134483254, LOC134483256, LOC134483257, LOC134483481, LOC134483489, LOC134483490, LOC134483577, LOC134483586, LOC134483598, LOC134483601, Polr2m

Identifier: GO:0051643
Synonyms: endoplasmic reticulum localisation; ER localization; establishment and maintenance of ER localization
Parent terms: is a organelle localization; part of endoplasmic reticulum organization
Child terms with annotated genes: maintenance of ER location (24); establishment of ER localization (1)
